Organism: Caenorhabditis elegans
Source: GTRD 18.06 (part 2 of 3)
Method: at least one ChIP-seq meta-cluster of the factor in the promoter, -1000 to +100 bp from the transcription start site

Bound genes, continued:
F10F2.12, lea-1, manf-1, ubc-3, nasp-2, K01A11.t1, pyp-1, R09A8.6, dao-5, C46C2.12, K01G5.10, 21ur-1815, drr-2, F18C5.13, WBGene00195249, B0228.7, sde-2, tbb-1, H27M09.6, C05H8.3, mocs-1, cyp-25A4, F54C9.16, eif-2Bgamma, let-716,
F12F6.13, C28A5.t1, eat-16, C14B9.10, 21ur-5406, 21ur-13429, usp-48, K04D7.9, Y22D7AL.t4, Y45G5AM.11, F46H5.3, T06E8.4, smgl-2, F14F7.6, C10G11.13, gly-9, kap-1, rsa-1, pde-2, rpl-3, rfl-1, F11C3.1, C27H6.5, 21ur-10121, 21ur-3716,
nuo-3, nduf-9, copz-1, sec-16A.1, rpt-5, vab-1, Y41E3.8, rpn-13, clec-53, C30F12.4, H08J11.8, 21ur-844, C06A12.3, 21ur-5791, T18D3.6, Y53C12B.1, pms-2, T06H11.17, R151.14, uba-5, mac-1, gmeb-1, B0393.12, paqr-1, hmgs-1,
F31F7.4, F32A11.1, fkb-2, Y43F8B.10, F11A1.t2, wve-1, F23A7.t1, gpa-1, pcf-11, Y39E4B.10, F44A2.t1, M01E5.t1, vps-36, C54G4.12, ipla-6, T06D8.11, imb-1, mir-4934, 21ur-12242, lgl-1, hint-3, lron-10, C06B8.7, ehbp-1, 21ur-6540,
trpp-9, stc-1, mrck-1, F21F3.6, Y37E11C.3, Y82E9BR.3, ZC47.8, C56A3.5, 21ur-7810, M02D8.3, cdt-2, dad-1, ari-1.4, C27H6.12, T01G1.7, F55A8.6, let-721, F58A4.6, C14B9.t2, Y73C8B.3, emb-5, nhr-68, F15B9.14, nap-1, F10E7.12,
Y18D10A.29, F13D11.11, mab-23, C49F5.11, Y56A3A.38, nsun-5, mrpr-1, 21ur-14776, sea-2, mett-10, rpt-6, C05D11.13, mir-8197, mrpl-58, F25D7.9, cup-14, sna-2, ham-3, F22D6.8, F08G2.14, pas-7, Y62E10A.20, ptr-24, lin-25, dpyd-1,
W06H8.9, K07C5.11, C25F6.15, eif-3.G, vha-9, F59B1.8, T04C12.29, nse-1, Y37D8A.2, C14B1.2, rps-4, 21ur-10901, K08D10.13, R01B10.2, vars-1, F31A3.5, K08A8.23, T09A5.4, fbxa-66, ndab-2, ife-4, nuo-2, M01E5.3, T23F1.8, arrd-22,
C50F2.4, F09E5.8, F13H6.27, C17E4.16, wbp-11, D2096.14, slc-17.1, 21ur-10434, F16A11.13, F20G2.7, cmtr-1, sop-2, 21ur-14334, W03C9.11, cox-6B, tcab-1, mrps-24, F39B2.14, 21ur-3879, cisd-3.1, sls-2.6, spe-46, F36H1.17, tag-280, T24H10.1,
F58G6.3, 21ur-15491, apt-9, ddx-19, K02B9.9, T06G6.13, ZK524.4, C41H7.2, W03B1.9, 21ur-7908, H20J04.6, 21ur-5237, T04C9.8, T20B12.12, slmp-1, ceh-13, AH9.7, mrps-15, 21ur-3461, K08E4.2, rmh-2, cdc-14, tars-1, unc-105, T09F3.6,
21ur-4166, his-41, scav-1, F30F8.1, ZC262.2, wrm-1, Y73C8B.5, F35F11.4, fbxa-11, scc-3, cdap-2, Y69A2AR.18, cap-1, fcd-2, Y34B4A.2, crt-1, F37D6.10, abce-1, ppfr-4, F42A9.11, clec-150, fcho-1, npp-12, 21ur-506, F33G12.6,
K02G10.14, F38B7.16, C47G2.6, hinf-1, spig-18, K07C11.7, nlp-40, sel-2, T13F2.6, rpsa-1, K08F9.4, sti-1, pdl-1, nduv-2, ugt-40, R06C1.4, lido-18, ppm-1.D, 21ur-12532, tag-77, aspm-1, B0523.6, nhr-104, F33H12.7, 21ur-8976,
F55F8.3, rde-10, Y73C8B.9, rack-1, F38B7.2, F39B2.13, smap-1, R13.9, 21ur-9458, F33C8.6, hmg-1.2, alg-2, 21ur-10231, icln-1, dcr-1, rbm-3.2, C07A9.9, sftb-1, K10B2.4, F13B12.13, 21ur-12918, Y54E10BR.2, npp-2, acaa-2, mir-36,
lin-32, tag-131, T09B4.21, ZK697.16, dnj-12, 21ur-12815, C36E8.11, mab-10, 21ur-13357, bca-2, T14B4.8, lin-66, K05F1.6, spp-3, sop-3, ZK1193.6, rbm-25, Y57G11C.3, rpb-11, C02F4.10, egl-43, ceh-14, ric-19, C09E7.4, vhp-1,
Y54G2A.45, C18B2.4, ZK546.18, Y111B2A.12, F55F3.t2, npr-3, Y32G9A.15, cyn-1, T02D1.8, F40H3.15, rplp-2.1, Y7A5A.13, spat-2, 21ur-14172, K04F10.3, hpo-11, hil-1, mir-62, pdtf-1, VF15C11L.1, mbf-1, cpna-3, lin-38, 21ur-13468, C41G11.15,
got-2.2, F59C12.11, nucl-1, C09D8.11, sax-7, ZK632.2, F13E6.1, let-607, rsf-1, F36H12.66, W04D2.14, F25F6.t2, flap-1, lipt-1, syx-16, C32D5.11, 21ur-15409, nosr-1, usp-14, F54D5.22, hrpl-1, Y53C10A.17, F36H1.13, riok-3, T28D6.12,
T28D6.15, C18B12.4, Y73B6BL.282, F40F9.15, K04C2.t3, F55A11.10, W09G10.t1, C16C2.7, mpz-1, F22G12.t1, wip-1, ldh-1, 21ur-666, taap-1, klp-18, C02F5.12, Y48B6A.23, T06H11.t1, 21ur-3653, 21ur-3150, Y7A5A.t2, ZK836.5, M79.15, C53H9.3, C36A4.12,
ZK154.t5, lpd-9, rbg-2, K08A8.6, C16B8.4, gon-4, dnj-16, pitp-1, 21ur-10530, pan-1, C30A5.12, sls-2.15, Y48G8AL.18, itsn-1, F43D9.10, crh-2, pnpt-1, K03B8.18, ppm-1.H, erh-1, F02C12.9, 21ur-2599, 21ur-3484, 21ur-5641, cdka-1,
suox-1, H15M21.1, 21ur-6736, lron-8, F52C9.t1, T10B10.11, ceh-62, epg-7, cyp-13A8, 21ur-13424, 21ur-10729, dhs-25, C07E3.13, far-2, mog-5, Y59C2A.2, F55A3.7, pqn-59, sec-12, D2024.15, 21ur-15374, sph-1, fbxa-90, eef-1G, F41H10.5,
F45E4.15, C08E3.15, Y119D3B.t1, R03E9.8, twk-13, K08H2.t1, W09D6.t2, sly-1, C17H12.35, chin-1, cmtr-2, Y37E11AM.2, Y65A5A.t1, csa-1, F09C3.7, 21ur-12859, F54H12.9, imph-1, let-858, Y57G11A.226, rabx-5, ctns-1, eef-1B.2, erd-2.2, M7.12,
lid-1, ttr-36, sax-1, F02D10.11, Y23H5B.7, lsy-12, tasp-1, R06F6.12, goa-1, C18B12.11, F32D8.17, mrpl-37, hxk-2, F38H4.15, mrpl-9, elpc-2, 21ur-12798, fkb-7, dnj-8, nop-1, F26D11.1, pqn-83, 21ur-4779, F29G9.12, unc-73,
spe-17, pitr-1, F09C3.8, C34F11.14, pdr-1, apb-1, W03F8.4, plpp-1.3, F30A10.9, F20D1.15, W04C9.6, F47E1.t1, T04C4.3, pak-2, ndc-80, 21ur-8216, rbc-2, pqn-53, pdi-6, Y97E10C.t1, W03C9.t1, F44E2.7, rpn-12, Y43F4A.t2, psf-1,
C29F7.3, R13A5.7, cit-1.1, pcrg-1, spat-3, C16C8.t2, ZC449.10, W10G11.t2, M163.t2, ears-2, rabi-1, R13D11.4, C44B7.t1, ppcd-1, eif-2Bdelta, cct-5, K03B4.1, T26A8.6, ess-2, cope-1, ZK20.9, F16B12.4, ify-1, sld-2, B0280.9,
unc-42, Y17G7B.25, mcm-5, C07H6.9, cyb-1, pges-2, 21ur-13979, srx-89, cdkr-3, sls-2.14, rpl-28, hcp-4, ceh-92, pld-1, smg-2, fbp-1, rpr-1, nhr-12, C29E6.11, oac-39, F25H2.4, pcdr-1, F59G1.11, gfm-1, B0272.3,
C16H3.t1, F52H2.1, 21ur-4765, lin-46, hyls-1, git-1, K02C4.8, 21ur-2017, gpi-1, 21ur-781, F19C6.2, Y97E10AR.3, coa-5, F42C5.16, F46H6.12, aldo-1, T07H6.t2, sgt-1, 21ur-14312, 21ur-7318, ZK1128.7, F19B6.1, Y41E3.20, F40A3.2, Y41D4A.7,
col-8, pals-27, F31A3.7, T09B4.3, K08E5.10, ruvb-1, C02B4.8, F16H9.6, F57C7.12, dhs-6, ugt-5, 21ur-4887, C47C12.8, C39D10.14, 21ur-6602, C42D8.10, rad-50, Y53C12A.t1, mir-5592.1, Y53G8B.t5, T26C11.9, ZK154.6, ile-1, F49C5.15, F36H1.14,
lpr-3, 21ur-14318, bath-42, gyf-1, W03G11.7, lbp-3, 21ur-8835, ZK484.11, skpt-1, M195.6, Y7A5A.2, 21ur-6942, F29C4.t1, tsr-2, syf-3, mnk-1, F28F8.7, hmg-20, C16C2.9, 21ur-4371, F31E3.2, ttr-47, cdgs-1, par-1, T23F2.11,
F11H8.6, T10C6.15, sec-61.B, mxl-2, C01G10.10, 21ur-1113, marc-6, C16D9.10, ZK154.t3, F08F3.8, eif-2Bepsilon, T02C12.6, C39D10.t1, bltp-3B, Y105C5B.t1, C11D2.4, F55C10.8, unc-95, txdc-9, F54D12.18, 21ur-3625, B0228.6, rpl-22, hop-1, mir-5549,
Y57G11C.5, F45F2.10, aps-1, mir-46, B0379.6, smc-3, 21ur-13539, ZK1193.9, dmd-7, F35H12.1, lmd-2, Y41D4A.6, pmt-1, tdpt-1, prp-6, F25B5.6, C30A5.11, aco-2, nhr-34, zig-8, C16C2.8, T23C6.4, vps-45, mrps-16, Y69E1A.15,
Y48G1C.12, cyd-1, ZK353.12, blos-8, sls-2.8, ZK643.9, nhx-5, rab-14, F28C1.1, ech-1.2, pigb-1, aps-3, nse-4, F52E10.8, 21ur-9572, F59D12.9, affl-2, F25F6.2, F45D3.10, cyld-1, timm-23, F54D5.5, K03H9.8, C16D9.11, tag-278,
21ur-6674, rad-51, F45B8.17, Y54G11A.7, unc-26, F52C9.10, H41C03.3, ints-11, Y39B6A.13, 21ur-13301, tln-1, 21ur-7216, daf-31, ZC247.6, sel-5, bag-1, rbx-1, egl-30, F32B4.5, C53A5.13, sars-2, T16G1.7, tent-5, cyy-1, ddo-2,
Y41C4A.23, T10B11.9, F08G5.14, F49C5.t2, F53F8.5, nol-58, nkb-1, F40A3.6, rpl-39, eif-3.H, rpn-1, C18E9.5, H01G02.9, nfyc-1, K07B1.7, C50E3.5, Y47G6A.3, xpa-1, linc-131, npp-18, act-4, F28F8.9, C34D10.1, dnj-20, mig-38,
xrep-4, cyn-8, 21ur-1133, F26D11.12, sls-2.19, C16C10.4, pals-31, Y34B4A.7, act-5, C46F11.4, 21ur-13808, ZK673.2, algn-14, chil-24, iffb-1, ketn-1, lsy-22, D2096.5, mtm-9, F25F2.1, snt-2, ril-1, lpd-3, nhr-1, C49H3.15,
R03G8.4, W08E3.4, alh-9, hphd-1, ZK1320.13, F54E7.10, F09D5.3, F28F8.t2, rpoa-12, tax-6, C46H11.6, F31F7.1, asd-2, 21ur-8481, M163.11, lpd-6, 21ur-168, panl-2, rtcb-1, F10D7.5, T13H5.1, pig-1, 21ur-9319, T19E7.25, far-1,
usp-3, tatn-1, C01C10.2, gtap-2, C24A3.13, C07G1.13, Y50E8A.12, 21ur-9719, T28B11.1, F31F7.6, ZK1307.1, 21ur-13544, ZC190.15, R10E11.10, cyk-4, B0205.5, 21ur-14188, tofu-1, D1007.20, T19E7.29, F43E2.1, aakg-5, C08B6.8, F46C8.17, F42H10.2,
math-27, agl-1, cct-1, C16A3.11, lin-22, sur-7, 21ur-14025, Y69E1A.9, 21ur-5470, epg-4, T22E5.10, W03F9.1, C07H6.2, B0244.14, M02E1.1, 21ur-8844, ubc-21, 21ur-1357, ZC21.10, tgs-1, F57F4.8, Y49F6B.8, hip-1, K08D12.3, C50B6.3,
Y73B6BL.284, Y57A10A.40, C16B8.t2, R05G6.18, 21ur-14878, W06A7.12, spin-4, T28C12.12, gmpr-1, pals-19, 21ur-6299, eif-1.A, rab-5, rskn-1, 21ur-1602, F11C1.1, par-2, C15H11.11, 21ur-7559, F11C1.12, Y49A10A.2, Y105C5B.t4, VW02B12L.2, K01A12.9, T10E9.8,
mup-2, duo-3, Y57A10A.14, K01A11.8, C35D10.18, 21ur-15640, penr-1, F57F4.5, Y42H9AR.4, 21ur-10205, nra-2, T18D3.t1, adh-1, wdr-23, 21ur-7948, F16G10.7, cwn-1, C07H6.11, T14F9.13, C17F4.7, W07E11.1, linc-34, 21ur-9266, xnd-1, ifg-1,
F26F4.14, F57B10.17, Y59A8B.37, C42D4.13, R166.2, ZC8.6, lex-1, ceh-39, Y5H2B.3, mir-4936, plp-2, golg-5, C49C3.15, F44E2.3, 21ur-11480, 21ur-3838, cogc-2, Y106G6D.5, pqn-21, cox-6C, Y41G9A.13, tlf-1, F43G6.8, lin-35, Y17D7B.10,
C49F8.13, D1005.10, C33G3.12, psf-2, nhr-97, 21ur-15293, T01G1.6, F55A12.5, ift-43, fan-1, set-21, Y43F4A.5, C34B4.2, ZK1193.8, let-268, 21ur-10153, knl-3, F54B11.5, efr-3, R11A8.1, C25F6.t3, aars-1, cest-5.1, spd-5, T09B9.4,
C07H6.12, dnj-10, hpl-1, C30D11.2, vha-8, F09B12.5, his-37, sls-2.5, C45B2.6, F41H10.3, gta-1, T02C12.8, mir-82, rpb-3, Y73F8A.1173, orc-1, C41G11.18, Y75B8A.31, irld-34, F02H6.72, 21ur-9016, arf-1, adm-4, F26E4.4, gclm-1,
cbp-1, F30F8.10, uggt-2, W04C9.2, T08A9.t1, rpl-31, rbm-3.1, ubr-5, mut-7, C02C6.7, eif-2D, Y54G2A.62, F37C4.5, F22F4.8, C29E4.12, ntl-11, mtr-4, nol-14, syp-4, K02C4.5, 21ur-5867, 21ur-12294, 21ur-14806, chn-1, rbg-3,
T22B7.17, B0365.10, nhr-228, F25G6.9, 21ur-12945, K04F10.1, T06G6.15, Y56A3A.28, Y57G11B.4, dkc-1, zyg-1, sar-1, mcm-2, Y48C3A.18, M02B1.3, 21ur-9930, Y54G2A.t3, 21ur-8450, C16B8.3, R186.8, ahsa-1, 21ur-9766, B0019.2, epg-6, C14A11.9,
T07E3.4, alh-6, F54D12.13, lec-12, C10G11.6, C26B2.7, H35B03.2, 21ur-12013, F01G12.t1, dpy-26, K11H12.13, nduf-2.2, R07B1.5, C17H12.2, Y59A8B.12, C01F6.15, Y37E3.29, C03H12.1, stn-1, 21ur-14738, 21ur-12913, 21ur-7143, tns-1, T10B9.12, Y105C5B.1419,
R08D7.8, 21ur-14482, xpo-2, Y7A9D.t2, vha-16, chil-23, mir-1832.2, K01A12.t4, ung-1, eif-3.B, citk-1, C54G4.16, Y4C6B.t2, 21ur-1333, acdh-9, stau-1, 21ur-3500, C49F8.10, kbrl-1, F46F3.22, mcm-3AP, ZK353.10, 21ur-3785, popl-7, R07B1.23,
21ur-270, 21ur-11396, frg-1, nhr-105, M7.15, dim-1, ift-81, T23F11.2, spr-2, mir-2208.1, gcn-2, 21ur-2906, slc-36.4, mob-4, F19F10.11, unc-116, F37F2.4, ctf-4, F31E3.10, 21ur-14590, ZK512.4, ZK858.6, T21B4.20, F45B8.11, 21ur-10890,
21ur-3216, col-2, pqn-87, C44B7.11, M142.5, 21ur-12356, cdk-4, F26F12.3, C48A7.14, F01G4.6, C49A1.10, lst-6, Y47D3A.1, F29A7.3, C41C4.11, gly-8, K01A2.10, T27A3.9, F36H12.14, mel-28, K04G2.15, R12C12.8, eat-6, Y44A6C.4, gst-7,
21ur-9309, npp-16, rab-7, T07F10.3, npp-14, puf-12, arrd-19, F13D11.13, prcc-1, 21ur-434, 21ur-2166, gei-6, T03F7.11, fdx-2, pola-1, T04A8.17, nhr-178, mix-1, blmp-1, C02B4.9, 21ur-6510, lect-2, ZC443.3, F22D3.4, hgap-1,
C30B5.2, enee-1, rps-29, 21ur-8271, 21ur-5871, C47D2.4, cpz-1, F56C3.t1, Y62F5A.15, mir-5595, ntl-4, alh-12, strm-1, ragc-1, 21ur-7725, mys-4, dpff-1, F08G2.13, K11C4.6, pif-1, Y69A2AR.39, gtsf-1, rgr-1, M88.10, Y37F4.7,
ruvb-2, 21ur-3203, unc-11, fbxa-94, 21ur-8056, F14B4.t2, C18B12.9, Y57A10A.38, mrps-21, K04B12.2, ZC449.t1, ocrl-1, npr-23, 21ur-10811, spot-1, F30H5.4, ndx-6, trpp-6, mig-17, 21ur-9601, F32E10.10, 21ur-4440, F07H5.4, T10B10.14, 21ur-138,
Y54E10A.11, kbp-4, C52B9.4, C43G2.26, T04C10.8, K02B12.11, F13H8.2, Y71G12A.4, mccc-1, dnc-3, C02D4.8, F53F8.t1, 21ur-409, C08D8.3, T27E4.12, R11.t1, ttc-4, ZC123.1, cas-1, R05G6.4, cyp-13A5, hecd-1, F10E9.23, Y37E3.20, 21ur-6201,
bra-1, Y47D3B.23, idh-1, ZK622.t1, Y66D12A.10, rrf-2, Y55F3BR.19, mir-8209, gphr-1, aagr-4, F55F3.t1, C24H11.13, vps-25, F53F4.12, F09G2.14, 21ur-11090, W01D2.8, W05B2.8, C09G9.1, pfn-1, gly-7, haf-2, 21ur-5578, C24A11.13, M117.3,
21ur-2216, K02H8.4, D1086.3, ZC204.14, F34D10.3, Y97E10AM.3, R11H6.2, H06I04.8, Y48C3A.25, tyr-3, 21ur-14557, mog-4, Y53F4B.54, swsn-3, F23H11.5, smn-1, 21ur-7197, fkb-1, pptr-1, 21ur-13331, D1046.2, pafo-1, C46F11.6, H40L08.1, unc-24,
K02A11.8, 21ur-7955, zip-3, D2023.12, nspc-17, W09C5.1, Y57A10A.37, ubc-25, pro-1, fbxa-158, ndus-8, K09E9.9, zfp-1, Y39G10AR.9, C33A12.19, dhhc-1, F16B12.6, F02E9.1, C14F11.29, F59D12.13, C54H2.10, pde-12, dbd-13, F08G2.10, T10B5.3,
ltd-1, K02F2.11, K02D10.1, C24F3.2, gpx-5, cit-1.2, ttr-37, Y41E3.1, T10D4.6, cdk-12, F32B5.9, 21ur-2887, szy-2, C06B3.6, unc-40, C27D6.14, gly-5, gpb-1, pde-6, F17E5.5, 21ur-14150, 21ur-7330, B0024.11, C26F1.3, K08E4.3,
emb-4, rps-26, sel-9, gst-20, 21ur-8307, Y54G2A.40, 21ur-6862, C14F11.26, ugt-64, Y41C4A.11, cyp-33C4, K05C4.2, C06G4.t1, Y71F9B.21, Y53F4B.9, set-17, F08G5.17, 21ur-15624, 21ur-9015, slc-25A46, F19H6.t1, rcat-1, C52E2.2, mrpl-23, Y67A10A.11,
21ur-13723, R05H5.3, 21ur-7265, Y9C9A.111, 21ur-6372, W03D8.2, C35E7.t1, 21ur-10352, W02D3.4, bli-1, C01F6.14, smo-1, nhr-181, pvf-1, sue-1, cpn-3, fbxc-44, T26E3.4, flwr-1, F09E5.10, spk-1, F26F2.7, R53.4, rpb-7, col-38,
21ur-9818, F59D12.5, npa-1, C52E2.5, F21C3.t1, snpc-1.1, unc-86, cal-4, 21ur-13577, H06I04.12, slc-30A9, 21ur-11261, T24H7.6, F37F2.2, snpc-3.4, sec-61.A, Y53H1A.2, R31.2, ccr-4, Y54G9A.7, T22G5.3, twk-48, C27A2.t1, F26A1.1, F01D4.5,
calf-1, Y73E7A.1, F40E3.5, F10E9.4, mir-8208, C37A5.12, F46H5.9, ZK829.13, T23F2.4, T08A9.16, mir-8212, ubxn-1, kin-10, F57A8.1, pnk-4, snfc-5, abl-1, C01G10.9, Y56A3A.33, 21ur-224, 21ur-1010, C16H3.3, 21ur-6308, C03A7.13, nfx-1,
ugtp-1, F40F11.3, cnx-1, micu-1, Y37A1B.330, H13N06.9, sls-2.9, npp-1, btbd-10, F52H2.t2, F49E2.5, sup-24, W08E12.7, snf-6, T21F2.2, 21ur-13390, Y71F9AL.9, drap-1, 21ur-10710, srpa-72, drn-1, B0034.15, W09G3.8, 21ur-6499, fbxa-77,
atp-3, 21ur-7899, swt-1, bra-2, F39G3.3, Y54G2A.58, hpo-2, unc-69, 21ur-10433, Y34B4A.15, asic-2, F31E8.20, F57C7.7, F09C8.2, R04F11.5, C07E3.15, 21ur-13138, Y45G12B.2, sec-15, C46H11.3, R04E5.17, R04A9.t1, F10E9.5, asg-1, ZK643.5,
C26C6.9, R09G11.3, 21ur-3044, skr-19, fzy-1, W02D7.11, F38E11.10, F32A6.t1, 2L52.1, acdh-11, mir-353, C30D11.5, asp-6, F12A10.8, K03E5.6, egrh-2, F37E3.5, F55A11.1, K08E5.7, 21ur-9975, F20D12.10, metl-2, 21ur-944, ppm-1.G, hpo-10,
rps-3, Y73F8A.1160, ZK638.1, pars-2, F31D4.10, ooc-5, F53H4.6, W09G10.t3, Y7A9D.t3, spe-6, mys-1, erfa-3, patr-1, Y71F9B.1, WBGene00016041, madf-2, F42A10.12, ribo-1, ugt-18, 21ur-184, 21ur-10631, F55F3.9, F57G12.6, 21ur-8177, trap-3,
C41H7.10, his-5, T28B11.14, pghm-1, fzo-1, gad-1, K12F2.3, C29A12.1, flh-2, rgs-1, pfn-2, calu-1, spig-12, C53A5.18, uaf-2, anr-58, unc-112, mir-65, F48E3.11, F36A2.7, gkow-1, mcm-7, math-38, linc-143, C16A11.2,
ints-5, unc-103, F32D8.13, F18C5.t1, R02D5.12, C34C12.8, unc-115, 21ur-14637, ZK822.t1, C26E6.16, lin-13, icap-1, mir-43, 21ur-3610, ufd-2, Y62F5A.12, czw-1, ucr-1, cdd-1, T11G6.5, grld-1, Y25C1A.8, 21ur-7528, DY3.12, T22C1.1,
Y41D4A.4, Y46E12BL.2, rgs-4, 21ur-8477, ekl-4, atp-2, ral-1, DY3.8, ZK867.16, pri-1, spg-20, 21ur-3300, C05D2.13, C50B8.4, ztf-9, pdhk-2, F08G5.18, C43G2.30, R07E4.7, gst-1, F53H4.4, R186.3, F08B6.1, srf-3, ephx-1,
sls-2.4, ugt-26, sftb-6, mrpl-45, 21ur-12530, lin-49, F57C7.8, T22C1.11, C49H3.3, lmp-1, snr-6, abtm-1, atg-9, Y57G11C.33, Y2H9A.4, F02D10.t2, F59C12.10, K01D12.18, enri-1, lgg-3, sma-2, eif-3.C, eor-1, mtss-1, sls-2.13,
F43A11.8, gst-42, wee-1.3, atn-1, C02C6.5, suds-3, W01D2.7, ZK265.11, npp-6, C30F8.6, mrps-28, daf-3, ngp-1, rae-1, W03C9.9, tbc-18, T22F7.t1, ced-5, aagr-2, idhg-1, srh-16, rpn-2, 21ur-13616, klp-7, F09B9.7,
W03G11.16, 21ur-12740, polh-1, ace-4, nte-1, cyp-33C8, F33A8.11, nhr-119, nstp-6, H04D03.5, R07G3.14, T23E7.8, C07B5.8, fmo-5, wshc-4, try-5, snpn-1, trm-1, dgat-2, 21ur-3931, sup-9, F17C11.24, 21ur-5852, F56D2.9, ZK678.t1,
csn-5, eif-2beta, sri-38, mrpl-36, daf-10, air-1, C29E4.13, atln-1, F28C10.3, H06I04.3, Y106G6C.1, Y37E3.21, Y104H12A.t1, Y67D2.2, utx-1, 21ur-6093, 21ur-2719, ccd-5, skr-1, B0207.6, R11B5.11, cpi-1, F36H9.4, nhr-35, supr-1,
rpl-10L, rps-14, cest-3, T27E4.22, T28F4.1, polq-1, C02F5.15, rbc-1, C34D1.7, T20B12.3, F38G1.t2, T19H5.4, hmg-11, Y53C12A.3, tra-4, T15B7.15, madf-11, C29F5.1, K04G2.14, B0412.7, B0250.7, 21ur-8310, twf-2, cyk-3, C44C10.11,
mrps-31, R04E5.8, 21ur-10002, sip-1, gex-3, F58H1.6, W02B8.12, zak-1, Y66D12A.29, Y37F4.12, C15C6.3, Y50D4C.9, F40F8.5, 21ur-5026, 21ur-13202, K02A4.3, gpc-2, 21ur-10250, C14F11.14, cec-5, C38H2.2, C06B3.7, C02B10.3, T19E7.26, C14A11.6,
C03A3.7, ptrn-1, 21ur-14704, cul-4, hyl-2, eri-5, clh-5, T10E9.2, F37B12.7, 21ur-12086, T04D3.t4, F17C8.3, T10B5.13, ceh-34, F18H3.1, his-35, ceh-100, Y82E9BR.t1, dnj-28, T14B4.t1, C28G1.t1, ekl-1, M57.t1, gap-3, W02H5.2,
F09G2.2, orc-3, Y47G6A.9, 21ur-3369, B0403.12, cwf-19L1, rrsr-1, Y67H2A.10, R106.6, ZK632.10, nduf-7, C08G9.1, 21ur-2485, aly-3, T11G6.2, W06H8.6, T04A8.8, Y106G6G.2, 21ur-11836, C03A3.8, his-6, algn-5, M18.11, K02E2.11, W09D10.5,
smc-4, Y47H9C.8, R05D7.3, nol-53, T04C12.27, lin-28, ref-2, R11.t2, srh-36, fbxc-29, 21ur-61, wts-1, ugt-44, T27F2.6, mvb-12, 21ur-11780, arle-14, C18H7.16, F59C6.19, 21ur-4285, C01A2.1, 21ur-13802, ccf-1, 21ur-12373, T22C1.12,
daf-16, C25F6.12, F35D2.16, eya-1, mdt-18, sir-2.2, F55D12.1, tex-2, klf-1, dlst-1, sre-23, ZK783.8, ZK40.7, F28H6.4, C03A3.t1, met-1, 21ur-8108, hsp-110, vab-3, prpf-4, sup-7, mce-1, R04D3.13, 21ur-4143, 21ur-10803,
rfc-1, 21ur-8200, 21ur-11977, paf-2, F22F1.9, 21ur-2127, set-3, maco-1, eef-1B.1, F13D11.18, mir-90, ZK285.2, Y87G2A.1, H05C05.1, hil-3, W06H8.12, ZC504.13, cul-3, tag-30, W03B1.17, D1005.4, lin-5, C50F4.4, mrpl-34, 21ur-3621,
C47G2.22, xbx-6, 21ur-6521, F33C8.7, 21ur-2237, dld-1, frm-4, lin-54, mans-3, M57.3, sap-140, rpl-24, atad-3, M04B2.11, pqbp-1.1, mfap-1, akap-17A, Y66D12A.28, crld-1, lmtr-3, 21ur-4908, 21ur-13033, rund-1, 21ur-13550, Y39G10AR.26,
F18A1.11, lin-31, F57G12.1, ZC334.12, eef-1A.2, F48E8.8, ltah-1.1, ubxn-4, sbt-1, F38E11.14, 21ur-9135, Y51H7C.7, F13D11.20, lrk-1, lcmt-1, syf-1, his-68, B0457.14, C02B10.72, F28F5.t1, nhr-56, T27D1.4, 21ur-4914, F56F10.2, lst-5,
K09H11.6, atfs-1, klp-11, Y32H12A.8, ttb-1, 21ur-823, ran-5, F26E4.17, 21ur-15064, pas-6, Y105E8B.7, enu-3.2, acl-6, daf-22, fli-1, cpf-2, tost-1, ilkp-1, F11A10.6, F26E4.16, gmps-1, F59B1.2, Y39A1A.21, E02D9.1, K09E2.3,
Y37A1B.331, C47G2.4, bckd-1A, C48C5.9, ZK353.3, pbs-1, srh-17, twk-29, Y48A6B.3, nfi-1, mec-12, eif-2A, T19E7.22, ZK637.6, 21ur-9076, kup-1, pifk-1A, pes-5, adh-5, Y57G11C.1136, nssp-71, mut-16, T06D8.17, gly-6, aakg-4,
F53E10.6, B0546.4, mir-2209.2, ZK632.16, dpy-23, Y116A8C.30, C30F12.2, W01H2.11, W04A8.6, pfd-1, F31A3.3, ndub-5, spas-1, K11H12.8, mir-231, 21ur-2298, 21ur-664, hsb-1, W01H2.2, E03H4.9, 21ur-11705, F59C12.7, nhr-237, ubql-1, nhr-40,
ckc-1, hpo-35, rcq-5, aipl-1, F25E5.8, prel-1, hrpf-1, 21ur-11384, hst-2, cul-2, T08A9.15, tab-1, C08D8.6, B0350.80, fbxa-3, act-2, F44E7.5, rif-1.1, WBGene00014038, Y66D12A.7, 21ur-13651, C14B1.3, ceh-99, T10B11.6, dnj-22,
dnc-6, anr-54, daf-41, dcn-1, let-7, epn-1, F34H10.7, Y49E10.t1, pri-2, ZC518.8, D2021.6, unc-43, hel-1, R04F11.23, rpn-9, C17G1.9, F02A9.9, F59B1.6, 21ur-13256, F09G8.7, 21ur-8961, Y40C5A.16, eif-6, nrd-1, nuaf-1,
Y51A2D.13, pmk-2, F58B4.5, elof-1, nol-6, ZK470.9, Y18D10A.4, nhr-182, 21ur-7809, linc-92, C24H11.2, dagl-2, ipla-2, taf-11.1, lsm-1, ced-7, klf-3, T23F11.10, F56F11.7, 21ur-12251, gst-33, npp-10, gskl-1, H01M10.1, K07E3.1,
pas-3, tmbi-4, C03H5.5, Y71D11A.7, rnh-2, C23G10.7, F26E4.7, K07A1.t1, tag-340, F53A2.9, ZK1320.11, T01G1.t2, F40F11.5, cfim-1, T23G4.127, cogc-8, W02C12.2, sec-3, dhhc-14, wdr-60, melo-2, 21ur-4621, pal-1, cct-6, pdi-3,
swt-4, F13E9.11, pdp-1, erm-1, W06H8.10, anr-43, T12A7.2, math-33, sng-1, lir-3, maph-1.1, use-1, ZK973.11, T12G3.11, rps-24, Y67H2A.2, spat-1, B0034.8, K03C7.15, egl-38, C54C6.9, F36D3.1, 21ur-8832, fahd-1, Y57G11A.225,
C24H10.2, jmjd-4, 21ur-10927, aex-5, cyp-37B1, cyp-13A2, D1053.5, R12C12.5, rbf-1, lbp-9, act-3, rad-54.L2, W02B8.11, F08G5.t2, linc-105, F22B3.15, H14A12.3, Y41C4A.22, cyl-1, 21ur-6379, Y55F3BR.15, F18A11.3, mut-15, dpy-20, snr-4,
B0393.10, fat-3, F12F6.17, F45B8.9, glrx-10, 21ur-10063, 21ur-14513, spt-16, acy-3, 21ur-2635, gpr-1, M110.3, ubc-20, C03A3.1, R04F11.t1, sad-1, famh-136, F10E9.11, ncr-1, ost-1, Y71H10A.4, hut-1, H36N01.1, pfd-3, Y67D8A.7,
T12B5.16, gut-2, unc-76, pop-1, hum-5, linc-2, tsp-2, uig-1, rsp-7, skr-16, him-17, Y57G11C.1135, F13G3.6, mef-2, pck-2, abhd-3.2, K01A12.t5, B0205.9, F31D4.11, mob-2, rsp-5, ndub-7, linc-22, let-630, rpb-12,
K01A6.12, bca-1, 21ur-3758, 21ur-14307, Y59C2A.3, Y47G6A.14, W10C8.14, rrf-3, mif-3, fox-1, T24B8.12, bath-34, Y116F11A.t1, sol-2, T16D1.t1, 21ur-594, hsr-9, T08G11.9, exo-1, ZK632.11, 21ur-1645, srpr-3, C16E9.11, T05A12.4, lin-40,
Y69H2.7, K09E9.10, clpp-1, 21ur-189, F52H2.10, gsp-2, ZC334.17, ZC64.5, myo-3, T19C3.3, K11H3.t2, C27C12.1, C46C11.5, C48C5.4, unc-80, fax-1, C01G10.7, his-24, cogc-6, R11B5.t1, aak-2, B0348.1, aak-1, C06A1.4, 21ur-6892

Factor: nfya-1 (Nuclear transcription factor Y subunit nfya-1)
